Set: MP:0005108 abnormal ulna morphology
Species: Mus musculus
Database: Enrichr library MGI Mammalian Phenotype 2017
Set type: genes associated with a phenotype

Genes (23):
Ror2 Col2a1 Fmn1 Tbx3 Cyp27b1 Col9a2 Fgfr3 Hoxd11 Ltbp1 Cilk1 Tram2 Lrrk1 Ano6 Tbx15 Duoxa2 Cpap Flnb Runx2 Hoxd12 Hoxa11 Smpd3 Amer1 Wnt7a
